Organism: Homo sapiens
Source: Enrichr library Enrichr Submissions TF-Gene Coocurrence
Set type: genes that most often occur with a transcription factor in gene lists submitted by users
Resource: http://amp.pharm.mssm.edu/Enrichr

Genes (299):
HNRNPAB, EIF5, RPL13A, EEF2, RPL8, SRSF3, CCNA2, RPL29, H2AZ1, BUB3, RPS13, EEF1D, EPRS1, TOP2A, RPS15A, UBB, RPL19, TPT1, DHX15, RPL26, ANXA1, MCM3, TPM4, MYL6, MRPS7,
RPL28, MARCKS, CCNB1, HNRNPA2B1, PCNA, BHLHE40, SFPQ, RPL10, PCBP1, CALR, RPL35A, PARK7, RPS21, HSP90AA1, LMNB1, RPL12, RPL23A, RPS3A, HSPE1, AURKB, ENO1, RPL11, LDHA, B2M, CCT2,
RPS27, GAPDH, RPL31, SRSF1, MCM7, EIF4A1, PAICS, PABPC1, HSPA5, TRA2B, ILF2, RPL32, NUCLEOLIN, SNRPD1, DUT, SNRPE, TFRC, TUBA1B, CFL1, SRSF2, HNRNPH1, PTGES3, HMGA1, EIF4A2, RPS23,
HSPD1, RPL38, RPL30, HMGB3, YWHAZ, RPL15, RRM2, RPS18, RPS8, CCT4, DNAJA1, PEBP1, SUB1, PPA1, HNRNPA3, PGK1, CCT6A, MAD2L1, DDX5, GSTP1, ACTB, RPL27A, SRSF7, RPL34, UBE2C,
CDC20, RPL21, PSMA1, LBR, TAGLN2, CYCS, RPS20, YWHAE, HNRNPD, ARL6IP1, GNAS, NAP1L1, EEF1G, RPL9, TYMS, PARP1, HNRNPC, FEN1, RPL36, VIM, PKM, RPS9, RPS16, TUBA1A, RRM1,
SERBP1, SUMO2, NCOA3, RPL13, RPL3, SYNCRIP, RPL24, RPL18, LRIG1, YBX1, MATR3, SET, H2AX, RPL10A, PRNP, TCP1, CCT5, CTNNB1, TPM1, ANP32E, HNRNPA1, RPS19, RPS27A, CKS2, LDHB,
CTDSP2, PSMA7, EIF4G2, MIF, DBI, ATP5F1B, RPS24, RPSA, HNRNPU, HNRNPK, PPIB, CACYBP, RPLP2, NACA, YWHAQ, KPNA2, RPS4X, RBBP7, RPS2, MYH9, ERH, BIRC5, NME1, C1QBP, STMN1,
HSPA8, MCM6, PGAM1, EIF5A, CCT3, HINT1, S100A10, ANP32B, SKP1, HNRNPDL, RPLP1, RPL14, DEK, HSP90AB1, RHOA, KPNB1, JUN, NUCKS1, SNRPB, PPIA, CCT8, PA2G4, TUBB, HDGF, MCM2,
RPL7, ACTG1, DDR2, RPS14, SOD1, NOP58, PFN1, RPL23, RPS29, SNRPF, EIF1, CBX3, DPYSL2, EEF1A1, HSP90B1, HMGB2, RPS17, HNRNPM, PRDX2, HMGN1, TPI1, HNRNPF, CALM2, RANBP1, NONO,
ALDOA, RPS5, CALM1, FUS, CKS1B, SSB, RPL22, RPS15, TMPO, RPL7A, RPL37A, POLR1B, RPS26, P4HB, SRP14, RAD21, PHB2, HNRNPR, SLC25A5, H3-3B, HMGN2, ANXA2, PRDX6, RPS6, YWHAB,
RPL17, LGALS1, TUBB4B, XRCC5, RPL4, RPL5, RPS25, H2AZ2, DDX21, TRAF3, SLC25A3, EIF3E, RPS10, CDK1, NASP, UBC, DYNLL1, CNBP, NPM1, EEF1B2, RPLP0, MRPS12, ATP5F1A, ARPC2, CSE1L,
CCT7, RPL35, RPS11, SMC4, PSMA4, GDI2, BTF3, FTH1, PRDX1, RPL27, RAN, FABP5, HSPA9, MCM4, TPM3, TMSB10, RACK1, RPS3, SNRPD2, PTMA, RPL6, CLIC1, TUBA1C, HSPB1

Gene set: HMGB1
